GO term: phosphatidylinositol-3,5-bisphosphate 5-phosphatase activity
Species: Caenorhabditis elegans
Database: Gene Ontology annotations
Description: Catalysis of the reaction: a 1,2-diacyl-sn-glycero-3-phospho-(1D-myo-inositol-3,5-bisphosphate) + H2O = a 1,2-diacyl-sn-glycero-3-phospho-(1D-myo-inositol-3-phosphate) + phosphate.
Identifier: GO:0043813
Synonyms: phosphatidylinositol 3,5-bisphosphate 5-phosphatase activity
Parent terms: is a phosphatidylinositol phosphate 5-phosphatase activity; is a phosphatidylinositol-3,5-bisphosphate phosphatase activity
Aspect: molecular function
Evidence codes: IBA biological aspect of ancestor; IEA electronic annotation; ISS sequence or structural similarity

Genes annotated directly (2):
- figo-1 (SAC domain-containing protein): enables, IEA; IBA
- unc-26 (Synaptojanin): enables, ISS PMID:10931870
